interleukin-1 receptor activity
Homo sapiens, Gene Ontology annotations

Combining with interleukin-1 to initiate a change in cell activity. Interleukin-1 is produced mainly by activated macrophages and is involved in the inflammatory response.

Identifier: GO:0004908
Synonyms: IL-1 receptor activity; IL-1R
Parent terms: is a cytokine receptor activity
Child terms with annotated genes: interleukin-1, type I, activating receptor activity (2); interleukin-1, type II, blocking receptor activity (2)
Aspect: molecular function
Evidence codes: IBA biological aspect of ancestor; IDA direct assay; IEA electronic annotation; TAS traceable author statement

Genes annotated directly (7):
- IL1RAPL2 (interleukin 1 receptor accessory protein like 2): enables, TAS PMID:10757639
- IL36R (interleukin 36 receptor): enables, TAS PMID:1833184; IEA
- IL1RAP (interleukin 1 receptor accessory protein): enables, IEA; IBA
- IL1R2 (interleukin 1 receptor type 2): enables, TAS PMID:10191101; IEA; IBA
- IL33R (interleukin 33 receptor): enables, IEA
- IL1R1 (interleukin 1 receptor type 1): enables, TAS PMID:10191101; IDA PMID:10383454; IDA (part of interleukin-1-mediated signaling pathway) PMID:2950091; IEA; 1 more
- IL18R1 (interleukin 18 receptor 1): enables, IEA
